GO term: carboxylic acid transmembrane transporter activity
Species: Aspergillus nidulans FGSC A4
Database: Gene Ontology annotations
Description: Enables the transfer of carboxylic acids from one side of a membrane to the other. Carboxylic acids are organic acids containing one or more carboxyl (COOH) groups or anions (COO-).
Identifier: GO:0046943
Parent terms: is a transmembrane transporter activity
Child terms with annotated genes: sulfur amino acid transmembrane transporter activity (2); dicarboxylic acid transmembrane transporter activity (11); monocarboxylic acid transmembrane transporter activity (14); tricarboxylic acid transmembrane transporter activity (6); aromatic amino acid transmembrane transporter activity (3); L-amino acid transmembrane transporter activity (35); glycine transmembrane transporter activity (2)
Aspect: molecular function
Evidence codes: IBA biological aspect of ancestor; IEA electronic annotation; IMP mutant phenotype

Genes annotated directly (2):
- ANIA_06703 (sugar transporter family protein): enables, IMP PMID:25708319; IBA
- ANIA_10172 (putative mitochondrial 2-oxodicarboxylate carrier protein): enables, IEA

Further genes annotated to more specific terms (60):
- acpA (acyl carrier protein)
- amcA (protein amc-1)
- AN3663
- ANIA_00066 (putative mitochondrial oxaloacetate transporter (Oac))
- ANIA_00275 (putative L-cystine transporter)
- ANIA_01014 (ATP-binding cassette long-chain fatty acid transporter PXA2)
- ANIA_01101 (putative neutral amino acid permease)
- ANIA_01199 (putative neutral amino acid permease)
- ANIA_01472 (tellurite-resistance/dicarboxylate transporter family protein)
- ANIA_01505 (neutral amino acid permease)
- ANIA_01631 (high affinity methionine permease)
- ANIA_01839 (putative ammonium permease acpB)
- ANIA_02560 (putative methionine permease)
- ANIA_02663 (uncharacterized protein)
- ANIA_02821 (putative amino acid transporter)
- ANIA_02876 (uncharacterized protein)
- ANIA_03195 (putative 2-ketogluconate transporter)
- ANIA_03207 (uncharacterized protein)
- ANIA_03232 (putative MFS pantothenate transporter)
- ANIA_03461 (putative mitochondrial tricarboxylate transporter (Ctp))
- ANIA_04150 (putative MFS transporter)
- ANIA_04250 (putative mitochondrial carrier protein (Ymc1))
- ANIA_04287 (putative ER to Golgi transport protein (Sly41))
- ANIA_04428 (putative amino acid transporter)
- ANIA_04477 (putative amino acid transporter)
- ANIA_05192 (long-chain fatty acid transporter fatA)
- ANIA_05298 (uncharacterized protein)
- ANIA_05656 (MFS transporter)
- ANIA_05876 (MFS transporter)
- ANIA_05877 (long-chain fatty acid transporter fatB)
- ANIA_06118 (dicarboxylic amino acid permease agtA)
- ANIA_06254 (protein dicA)
- ANIA_06442 (putative amino acid transporter)
- ANIA_06649 (long-chain fatty acid transporter fatC)
- ANIA_06782 (dicarboxylate/amino acid:cation symporter)
- ANIA_07167 (uncharacterized protein)
- ANIA_07243 (uncharacterized protein)
- ANIA_07287 (protein acuL)
- ANIA_07671 (putative mitochondrial carrier protein)
- ANIA_07777 (putative amino acid transporter)
- ANIA_07797 (tellurite-resistance/dicarboxylate transporter family protein)
- ANIA_08026 (uncharacterized protein)
- ANIA_08274 (putative mitochondrial DNA replication protein (Yhm2))
- ANIA_08538 (uncharacterized protein)
- ANIA_08762 (mitochondrial pyruvate carrier family protein)
- ANIA_08785 (citrin)
- ANIA_09033 (uncharacterized protein)
- ANIA_09300 (APC family permease)
- ANIA_09490 (high affinity methionine permease)
- ANIA_10166 (PQ-loop repeat-containing protein)
- ANIA_10319 (APC family permease)
- ANIA_10338 (putative amino acid transporter)
- ANIA_10445 (sideroflexin family transporter)
- ANIA_10568 (pyruvate transporter MPC1)
- ANIA_10825 (putative amino acid transporter)
- ANIA_10861 (uncharacterized protein)
- ANIA_10920 (uncharacterized protein)
- atg22-1
- atg22-2
- pxa1 (putative peroxisomal ABC transporter (PXA1))
